Organism: Homo sapiens
Source: TransmiR v3, literature

Activated microRNAs (1):
- hsa-let-7a: PMID 21853155

Repressed microRNAs (1):
- hsa-mir-145: HEK-293T, ChIP; PMID 30741932

Transcription factor: FLI1 (Fli-1 proto-oncogene, ETS transcription factor)
